Transcription factor: KLF1 (KLF transcription factor 1)
Species: Homo sapiens
Database: ChEA3 tissue library, fibroblast
Content: genes co-expressed with the factor in samples of this tissue

Co-expressed genes (300):
RP11-360O19.1, UBE2CP2, DNMT3L, GABRA4, DPPA3P2, RP11-347C12.9, OR56A7P, RP5-875H3.2, MRPL3P1, MAGEA9B, AC013429.5, ZNF695, CA4, RP11-368M16.3, COQ10BP2, DEPDC4, RTL3, RP11-262D11.2, RP11-582E3.4, AC008746.5, RP11-797J4.1, LL0XNC01-221F2.2, SPMIP10, SLA, RPL34P1,
PTPRR, GMNN, ZNF876P, TMSB15A, RHEBL1, GUCA1B, VRK2, EIF3EP1, AC007390.4, ZNF534, SOCS5P5, SNRPE, RP1-127B20.4, OR7E59P, CD58, FANCL, H2AZ1, ANKRD61, UCHL5, HESX1, RPP40, CENPH, CCNE2, RP11-262H14.11, DTL,
PCNA, RP11-568K15.2, POLE2, SPATA31H1, DDIT4L, CACYBP, ARPC5, EAF2, RP11-402L5.2, UBE2E3, TUBA3D, TFAM, SUV39H2, PMS1, HSPE1, GTF3C6, STMN1, AC016734.2, UBE2FP3, ZNF564, PSTK, PARPBP, WTAP, CTD-2017C7.3, ATL2,
TRAM1L1, RCHY1, B3GNTL1P1, BCAS2, HNRNPRP1, VAX2, RAD1, AC007325.3, AC023491.1, CCK, SUB1, NUF2, MRPS18C, PRSS48, CNOT10, GNL3LP1, OBI1, CCT8, HDAC2, INTS13, RP11-717K11.2, MORN2, MPP7, GPN3, METTL18,
CEP15, AC108868.3, BLOC1S2, ZNF680, RBMS2P1, HNRNPA1P76, RP11-477G18.1, ZBTB33, TIMM8A, BLM, SMIM10, LRR1, KYAT3, KBTBD8, PRIM1, PHEX, CASD1, RP11-656G20.1, SRP9, IMPACT, DBF4, SRSF3, DEPDC1B, ERI2, GNG5,
NFYB, SLC27A6, ADRB2, MIS18BP1, HSPA14, GLO1, SNRPG, FAS, MRPL1, EXO1, MORF4L2, ULK4P2, ARMH4, DPY30, UPF3B, RP11-340E6.1, TTK, NPAS4, KIF18A, DCUN1D5, RP11-421N8.1, YEATS4, HPF1, SSB, VBP1,
ZNF485, METTL5, COPS2, AP1S2, PTGES3, ZNF790, DSCC1, GLRX2, PSMD12, OTUD6B, RP11-214N16.2, RNASEH1P1, RPS2P41, TRAC, PLS1, GLMN, MCUB, CDC50B, ZNF625-ZNF20, RP11-578F21.1, GINM1, RFC4, FLVCR2, ALG10, MCF2,
RPSAP41, CENPU, RFC3, TEC, PIGM, PDCD5, YWHAQ, IL22RA1, C12orf56, NAA15, ATG3, RP11-206L10.8, TMSB15B, DDIAS, FERP1, TPRKB, SEC61G, ZNF883, RBBP4, TEX30, ZNF92, LSM5, ARL6IP6, ANAPC13, MED21,
SPAG1, H2BW2, CNBP, EPB41L4B, RIPK2, RP11-618P13.1, RP11-1223D19.2, JAKMIP3, PUS7, CENPK, RP11-85D18.1, UNC5C, UBE2T, TMEM167A, SNX3, NUCB2, IGLON5, PPP2R3C, COA6, GPX6, RIOK2, SMARCAD1, RP11-480I12.9, CAVIN4, HSPE1-MOB4,
RP1-168P16.3, TCEAL8, LRRC40, CCDC183, OR7A5, ZFAND6, MKRN2OS, PTP4A1, ALDH5A1, FBXO5, AP3S1, NDUFA5P2, ISOC1, PSMA3, LACC1, HAPLN3, DUSP12, TOB2P1, MTERF3, TSEN15, MSANTD3-TMEFF1, GCSHP5, S1PR5, RS1, SLC16A1,
SPMIP6, UBLCP1, SLC39A8, F12, RP4-800G7.3, ZNF267, ZNF606, PITPNC1, MCUR1, RAB1A, EMB, RPLP1P6, NBN, CDC7, CYRIB, LSM8, RP11-343C2.9, PIBF1, CPLANE2, ZFP69, GATA1, NUDT15, OIP5, RP11-1277A3.2, PDCD10,
CCNE1, EIF1AX, PYURF, HMGB1, PSMD6, CCDC82, ZNF367, KIFBP, BCCIP, RP11-119H12.1, SMYD2, KRT10, PUS7L, PCDHB8, GCNT2, CYCS, DCAF17, EED, DNAAF2, RPAP3, TM9SF2, KLHL23, GNAI1, MIS12, ZFP1
